Organism: Mus musculus
Source: Enrichr library TRANSFAC and JASPAR PWMs
Set type: genes with a predicted binding motif of a transcription factor near the promoter
Resource: http://jaspar.genereg.net/html/DOWNLOAD/

Genes (906):
1700020A23Rik, 2310002L09Rik, 2310011J03Rik, 2610005L07Rik, 2810002D19Rik, 2810403D21Rik, 4930429B21Rik, 4930433N12Rik, 4930488L21Rik, 4930511M06Rik, 4930515G01Rik, 4930526I15Rik, 4930571K23Rik, 4930583K01Rik, 4933406I18Rik, 6820431F20Rik, 9130019P16Rik, 9430060I03Rik, 9530002B09Rik, Aaas, Aadac, AB056442, AB099516, Abcg4, Acap2,
Ace2, Acot10, Acsbg3, Acsl4, Adgrl4, Adig, AF366264, Aff2, Agtr1b, AI429214, Aimp1, Akap13, Alyref, Amacr, Ambp, Ankar, Ankrd10, Ankrd13d, Ankrd24, Ankrd33, Apex1, Apol7c, Arhgap24, Arl16, Arl5a,
Arrdc3, Asah2, Asb3, Atg16l2, Atm, Atoh7, Atp1a4, Atp5f1c, Atp6ap1l, Atp6v0a2, Atp6v1d, Atpaf2, AU022252, AW551984, Baalc, Bach2, Bag3, Bag5, BC017643, BC018507, BC028528, BC048671, BC051142, BC051628, BC055111,
BC055324, BC056474, BC060267, BC088983, BC100530, Bend3, Bet1, Bgn, Bpifb2, Brca2, Brd7, Brd8dc, Btbd17, Btg3, C920009B18Rik, Ca10, Ca2, Ca3, Cables1, Cacna2d2, Cacng6, Caly, Carnmt1, Casp2, Cbr4,
Ccdc127, Ccdc157, Ccdc172, Ccdc42, Ccdc78, Ccdc85c, Ccl27a, Ccl28, Cct2, Cd109, Cd5l, Cd6, Cdh12, Cdh20, Cdh4, Cdhr4, Cdhr5, Cdk2ap1, Cdkn2b, Ceacam18, Cel, Cenpm, Cert1, Cetn1, Cetn2,
Cgref1, Chp1, Chrna10, Chrnb1, Chrne, Chsy3, Cinp, Clca4a, Clcn4, Cldn34b2, Clec1a, Clec4a2, Clec4n, Clmb, Clxn, Cndp1, Cnksr2, Cnn1, Col4a5, Col6a2, Col6a6, Coro1b, Cpa6, Cr1l, Crabp1,
Crisp4, Crnn, Cryga, Csn1s2b, Csnk1g1, Ctnna2, Ctps2, Cts8-ps, Ctxn2, Ctxnd2, Cux1, Cxcl2, Cxcr5, Cylc2, Cyp3a16, Cyth3, D2hgdh, D6Ertd527e, Dagla, Dbr1, Dcaf17, Dcaf4, Dcdc2c, Dcp1b, Dcstamp,
Dcun1d4, Ddt, Ddx20, Ddx39a, Defa32, Defb44-ps, Defb46, Defb6, Dennd1a, Dennd4a, Depdc7, Dgkk, Dkc1, Dkk4, Dap3, Dlgap4, Dmd, Dmxl1, Dnaaf10, Dnah6, Dnah9, Dnase1l2, Dock9, Dph2, Dph6,
Dsg1c, Dstn, Dthd1, Dusp29, Dync2h1, E130112N10Rik, E130308A19Rik, E230025N22Rik, E330012B07Rik, Ech1, Ednrb, Eef1akmt1, Efcab10, Efcab5, Egln1, Ehmt2, Eif3b, Eif4e3, Elapor2, Elf5, Elmod1, Emc6, Eno2, Entpd3, Ephb6,
Ercc6l, Ereg, Esp4, Evi2b, F13b, F930017D23Rik, Faah, Fabp4, Fam107b, Fam209, Fam241a, Fanca, Fancb, Fancg, Fbxo32, Fetub, Ffar2, Fgd3, Fgfbp3, Fgfrl1, Fkbp9, Fmo13, Fmr1os, Fosl2, Frmd4a,
Frmd6, Frmd8, Frrs1, Frzb, Fyco1, Gabra5, Galnt13, Garin4, Gdi1, Gfpt1, Ghr, Gm12298, Gm13040, Gm13057, Gm15645, Gm3852, Gm4489, Gm4736, Gm525, Gm5779, Gm5797, Gm6225, Gm7694, Gm9758, Gm9871,
Gnal, Gnl3l, Golga1, Golga7, Gopc, Gorab, Gorasp2, Gpm6a, Gpr174, Gpr179, Gpr180, Gpr19, Gria1, Grm5, Grpr, Grxcr2, Gstm7, Gstt2, Guca1b, Gucy1a1, Gucy1b2, Gzmc, H1f5, H2-D1, H2ac4,
H2aj, H2al1n, H2bc21, Hand1, Havcr1, Hdhd5, Hecw2, Helz, Henmt1, Hexa, Hexd, Heyl, Hif1an, Hmgn1, Hmox2, Hnrnpf, Hook2, Hopx, Hoxc4, Hpcal4, Hsd17b7, Hsf1, Hspb6, Htt, Ica1,
Id4, Ifna1, Ifna15, Ift80, Il11ra2, Il11ra3, IL1F9, Il2rb, Il36a, Il6ra, Ilkap, Impg1, Inhbb, Inhbc, Ino80d, Inpp4a, Inpp5k, Rif1, Irak1bp1, Irf1, Irf7, Irs1, Irs2, Itga9, Itgae,
Itgal, Itgb2l, Itgb6, Itih3, Jade1, Jpx, Kcnh7, Kcnip4, Kcnj11, Kcnj5, Kcnq5, Kctd15, Kdm4c, Khdrbs2, Kif9, Kifc1, Sco1, Klhl35, Klhl4, Klk12, Klk13, Klk8, Klra22, Klra7, Klrk1,
Kmt5c, Knop1, Krt1, Krt76, Krtap31-1, Krtap4-2, Lats2, Lce1a2, Lce1e, Lce1f, Lct, Ldhal6b, Lefty1, Lmo4, LOC100504232, LOC100504323, Lpar1, Lrch2, Lrrc51, Lrrfip2, Lsm2, Ltbp2, Ltbr, Lypd1, Lyrm4,
Mageb16-ps1, Magee2, Maip1, Malsu1, Man2a1, Map3k2, Map3k20, Mast3, Mccc1os, Mcm8, Mcoln2, Mdc1, Mecp2, Med31, Mef2b, Mef2c, Meig1, Melk, Mettl13, Mettl8, Mfn1, Mgrn1, Mid1ip1, Mid2, Mier1,
Milr1, Mir127, Mir15b, Mir1907, Mir1946a, Mir224, Mir29c, Mir3059, Mir3075, Mir30b, Mir33, Mir331, Mir3471-1, Mir365-2, Mir374c, Mir380, Mir429, Mir488, Mir511, Mir574, Mir653, Mir669a-10, Mir669a-11, Mir669a-12, Mir669a-4,
Mir669a-5, Mir669a-6, Mir669a-7, Mir669a-8, Mir669a-9, Mir669p-1, Mir669p-2, Mir670, Mir682, Mir9-3, Mirlet7f-1, Mirlet7g, Mirlet7i, Mitf, Mix23, Mlana, Mmp12, Mmp13, Mmp21, Mmp25, Mocos, Morc2a, Mrgpra3, Mrgprb4, Mrgprx1,
Mrpl10, Mrpl35, Mrpl44, Mrpl9, Mrps2, Mrps27, Ms4a5, Msi2, Msl3, Msmb, Mst1r, Mtdh, Mtnap1, Mturn, Mul1, Mxd3, Myh11, Nagk, Nat8f5, Nbeal1, Ncoa6, Ndufb5, Nedd8, Neu2, Nipal3,
Nkx2-1, Nlrp12, Nlrp4g, Nlrp6, Nmnat1, Noxred1, Npy4r, Nr1h4, Nr2f2, Nsdhl, Ntpcr, Nuak1, Nus1, Nxpe4, Nxt1, Oacyl, Obsl1, Odam, Odf2, ODZ1, ODZ3, Olig1, Oosp1, Or10aa1, Or10g3,
Or10j2, Or10j27, Or10v5, Or11g2, Or11g24, Or11j4, Or12k5, Or13a22, Or13a27, Or14c45, Or1e16, Or1e23, Or1e34, Or1e36-ps1, Or1j21, Or1o3, Or2ag19, Or2aj4, Or2aj5, Or2b2, Or2b7, Or2d2b, Or2j6, Or2t26, Or4c102,
Or4c107, Or4c11b, Or4c11c, Or4c123, Or4c127, Or4d11, Or4f14b, Or4f4b, Or4f54, Or4k44, Or4k49, Or4n4, Or4x15, Or51a10, Or51aa2, Or51ab3, Or51ah3, Or51i2, Or51k1, Or52a20, Or52ae9, Or52s19, Or52s1b, Or5ak24, Or5aq1b,
Or5au1, Or5b104, Or5b94, Or5c1, Or5g25, Or5k3, Or5o1, Or5p60, Or5p79, Or5t18, Or5t5, Or5w16, Or6b1, Or6b6, Or6c2, Or6c213, Or6c88, Or7g12, Or7g28, Or7g29, Or7g32, Or8b1c, Or8b37, Or8d1b, Or8g32,
Or8g53, Or8k31, Or9m1, Or9q1, Or9s13, Orc2, Orc3, Otud5, Otud6a, Ovgp1, Paip1, Pank2, Pappa, Papss2, Parm1, Parp12, Pasd1, Pate2, Paxbp1, Pcdha11, Pcdhga1, Pcnt, Pde7a, Pdgfra, Pdia3,
Pdilt, Pdlim3, Pepd, Pex26, Pex5, Pfkl, Phactr2, Phip, Phldb1, Phospho2, Phykpl, Pigw, Pigz, Pik3cg, Piwil2, Pklr, Pknox2, Plac8, Plcz1, Pm20d1, Pola1, Polb, Polr3k, Popdc1, Popdc2,
Pot1a, Pou1f1, Ppil3, Ppm1g, Ppp2ca, Ppp2r5c, Ppp4r2, Prb1c, Prdm10, Prg4, Prl2a1, Prl2c2, Prl2c4, Prmt6, Prorp, Proser2, Prr23a2, Prr27, Prrx2, Prss1l, Prss21, Try4, Prss35, Prss41, Psma2,
Psma5-ps, Psmc3ip, Tep1, Ptgr3, Ptpn5, Pth, Pttg1ip, Pum2, Pvr, Rab11a, Rab23, Rab40b, Rab5a, Rabgap1l, Rabggtb, Rad51ap2, Raet1a, Rap2a, Rapgef4, Rbks, Rbl2, Rbm12b2, Rbm39, Rbm42, Rbm4b,
Rbpjl, Rfx3, Rfx6, Rhod, Rhox2b, Rhox4c, Rictor, Rimbp3, Rn4.5s, Rnaseh2b, Rnf150, Rnf220, Rngtt, Robo2, Rock1, Rprl1, Rps19-ps3, Rps4l, Rps6kc1, Rpsa, Rsph3b, Rtp2, Runx1t1, Ryk, S100a6,
Samd10, Samd3, Sap30bp, Satb1, Sbk2, Scml2, Scn3b, Sdc2, Sdhaf1, Sec14l5, Sec31b, Selenop, Sem1, Serpinb9e, Sertm1, Setd3, Setd4, Sft2d1rt, Sgsm2, Sh2d4a, Sh3kbp1, Shroom3, Sik2, Slc16a5, Slc1a1,
Slc1a3, Slc25a18, Slc25a31, Slc34a2, Slc35d2, Slc9a3, Slc9b1, Slco2b1, Slfn8, Slurp2, Smad4, Smarca5, Snord116, Snord116l1, Snord116l2, Snord38a, Snord45c, Snord89, Snrpb, Snta1, Snx22, Son, Xdh, Sox4, Spag9,
Spats2l, Sphk1, Sprr1b, Sprr2g, Spsb2, Mucl2, Ssc4d, Ssxb9, Stard10, Stard13, Stx17, Sult1c1, Sult2a5, Sumf2, Susd4, Svep1, Svs4, Sybu, Syne1, Syt13, Syt15, Sytl2, Taar3, Tacr3, Taf1c,
Taf7l2, Taldo1, Tas2r105, Tas2r129, Tas2r130, Tbc1d2b, Tbx21, Tceal6, Tdpoz5, Tdpoz7, Tdrd1, Tedc2, Tektl1, Tex44, Tex54, Tfcp2, Tfeb, Tfpi, Thbs3, Thrb, Tigd4, Tigd5, Timm13, Tk1, Tm2d3,
Tma16, Tmed2, Tmed8, Tmem170b, Tmem184b, Tmem198b, Tmem247, Tmem45a2, Tmt1a2, Tnfaip1, Tpm2, Traf6, Traf7, Tram1l1, Trat1, Trf, Trim68, Tro, Trp53inp2, Trp63, Trpc4, Trpv4, Tspan7, Ttc9b, Ttn,
Ttyh1, Ube2i, Ubox5, Uchl5, Ugt2b1, Ugt3a2, Urgcp, Usp22, Usp26, Utrn, Vamp7, Vash1, Vcam1, Vcpkmt, Vipr2, Vmn1r180, Vmn1r210, Vmn1r36, Vmn1r5, Vmn1r56, Vmn2r102, Vmn2r6, Vmn2r9, Vmn2r97, Vmn2r98,
Vmo1, Vmp1, Vopp1, Vps33b, Vrk1, Wasl, Wdfy4, Wdr12, Wdr41, Wtip, Yipf5, Ypel2, Zbtb11os1, Zbtb20, Zbtb24, Zbtb45, Zfand5, Zfhx2os, Zfp106, Zfp276, Zfp282, Zfp42, Zfp566, Zfp619, Zfp661,
Zfp948, Zfp963, Zic1, Zik1, Zswim4, Zyx

Gene list: Pdx1 (mouse)
